inhibin binding (GO:0034711)
Mus musculus, miEAA, GO Annotations indirect mature

microRNAs (29):
- mmu-let-7b-5p
- mmu-miR-136-5p
- mmu-miR-145a-5p
- mmu-miR-149-5p
- mmu-miR-17-5p
- mmu-miR-181a-5p
- mmu-miR-190a-5p
- mmu-miR-19b-3p
- mmu-miR-1b-5p
- mmu-miR-210-3p
- mmu-miR-24-3p
- mmu-miR-29b-3p
- mmu-miR-324-3p
- mmu-miR-329-3p
- mmu-miR-340-5p
- mmu-miR-342-3p
- mmu-miR-362-3p
- mmu-miR-377-3p
- mmu-miR-466b-3p
- mmu-miR-466c-3p
- mmu-miR-466i-3p
- mmu-miR-466m-3p
- mmu-miR-466o-3p
- mmu-miR-466p-3p
- mmu-miR-503-5p
- mmu-miR-5098
- mmu-miR-541-5p
- mmu-miR-7b-5p
- mmu-miR-98-5p
